Nephrin family interactions
Rattus norvegicus, Reactome, Enrichment Map gene sets

Identifier: 10185277
Note: members projected from human orthologs

Genes (8):
- Kirrel2 (kirre like nephrin family adhesion molecule 2)
- Nck2 (NCK adaptor protein 2)
- Kirrel1 (kirre like nephrin family adhesion molecule 1)
- Iqgap1 (IQ motif containing GTPase activating protein 1)
- Nck1 (NCK adaptor protein 1)
- Fyn (FYN proto-oncogene, Src family tyrosine kinase)
- Nphs1 (NPHS1 adhesion molecule, nephrin)
- Kirrel3 (kirre like nephrin family adhesion molecule 3)
